# KLF6 (KLF transcription factor 6) (part 1 of 5)

Organism: Homo sapiens
Source: GTRD 20.06
Method: at least one ChIP-seq meta-cluster of the factor in the promoter, -1000 to +100 bp from the transcription start site

Bound genes (14770):
7SK, A1CF, A2M, A2M-AS1, AAAS, AACS, AADACP1, AADAT, AAGAB, AAK1, AAMDC, AAMP, AANAT, AAR2, AARS1, AARS2, AARSD1, AASDH, AASDHPPT, AATF, ABALON, ABAT, ABCA1, ABCA10, ABCA11P,
ABCA15P, ABCA17P, ABCA3, ABCA4, ABCA5, ABCA7, ABCB1, ABCB10, ABCB6, ABCB8, ABCB9, ABCC1, ABCC10, ABCC13, ABCC2, ABCC3, ABCC4, ABCC5, ABCC6, ABCC6P2, ABCD1, ABCD3, ABCD4, ABCE1, ABCF1,
ABCF2, ABCF3, ABCG2, ABHD11, ABHD12, ABHD13, ABHD14A, ABHD14A-ACY1, ABHD14B, ABHD15, ABHD16A, ABHD17A, ABHD17B, ABHD18, ABHD2, ABHD3, ABHD5, ABHD8, ABI1, ABI2, ABI3BP, ABITRAM, ABL1, ABL2, ABLIM1,
ABLIM2, ABLIM3, ABR, ABRAXAS1, ABRAXAS2, ABT1, ABTB1, ABTB2, ABTB3, AC001226.1, AC002128.2, AC002310.2, AC002310.4, AC002456.1, AC002470.1, AC002563.1, AC003101.2, AC003102.1, AC004069.1, AC004156.1, AC004233.1, AC004233.2, AC004253.1, AC004471.1, AC004771.4,
AC004803.1, AC004825.2, AC004839.2, AC004870.2, AC004895.1, AC004908.2, AC004917.1, AC005224.1, AC005225.2, AC005256.1, AC005280.1, AC005288.1, AC005332.1, AC005332.4, AC005342.1, AC005355.1, AC005486.1, AC005523.1, AC005540.1, AC005614.1, AC005696.1, AC005726.1, AC005759.1, AC005779.2, AC005785.1,
AC005786.2, AC005828.4, AC005837.4, AC005921.2, AC005972.1, AC005972.3, AC006213.2, AC006238.1, AC006449.6, AC006483.2, AC006504.7, AC007029.1, AC007250.1, AC007405.2, AC007663.3, AC007686.3, AC007687.1, AC007731.3, AC007780.1, AC007834.1, AC007881.3, AC007996.1, AC008115.1, AC008406.3, AC008440.3,
AC008443.4, AC008494.3, AC008522.1, AC008543.5, AC008572.1, AC008592.2, AC008608.2, AC008622.2, AC008632.1, AC008686.1, AC008734.2, AC008735.2, AC008738.6, AC008750.5, AC008763.1, AC008764.6, AC008875.1, AC008897.2, AC009041.1, AC009061.1, AC009093.6, AC009097.4, AC009126.1, AC009133.2, AC009133.4,
AC009163.7, AC009309.1, AC009403.2, AC009495.3, AC009509.2, AC009560.1, AC009570.1, AC009720.1, AC009812.1, AC009902.3, AC009961.1, AC010198.1, AC010201.1, AC010205.1, AC010223.1, AC010271.2, AC010319.3, AC010327.5, AC010336.1, AC010487.3, AC010504.1, AC010654.1, AC010735.2, AC010761.2, AC010761.5,
AC010761.6, AC010907.2, AC010976.1, AC010997.2, AC010997.3, AC010997.5, AC011005.4, AC011337.1, AC011445.2, AC011450.1, AC011481.1, AC011498.1, AC011731.1, AC011815.1, AC012306.2, AC012313.7, AC012313.9, AC012358.3, AC012368.1, AC012409.1, AC012485.1, AC012506.2, AC012615.1, AC012676.3, AC013394.1,
AC013565.3, AC013726.1, AC013762.1, AC015795.1, AC015802.4, AC015802.5, AC015813.4, AC015871.4, AC015912.3, AC015936.2, AC016027.1, AC016257.1, AC016405.2, AC016722.3, AC016735.1, AC016738.1, AC016773.1, AC016831.1, AC016876.3, AC017083.1, AC017104.1, AC018553.2, AC018653.1, AC018761.2, AC018926.2,
AC019131.1, AC019254.1, AC019349.1, AC020656.2, AC020659.2, AC020765.2, AC020910.5, AC020922.4, AC020931.1, AC020978.4, AC021016.3, AC021188.1, AC021242.3, AC021549.1, AC021594.2, AC022098.4, AC022113.1, AC022146.2, AC022364.1, AC022509.3, AC022509.4, AC022535.1, AC022613.2, AC022706.1, AC022762.2,
AC022916.1, AC023509.3, AC023790.2, AC023906.3, AC024267.6, AC024575.1, AC024909.1, AC025048.1, AC025262.1, AC025437.4, AC025442.1, AC025754.1, AC025766.1, AC025822.2, AC026191.1, AC026202.2, AC026202.3, AC026401.1, AC026471.1, AC026691.1, AC027307.1, AC027449.1, AC027601.3, AC027644.3, AC034102.3,
AC034102.6, AC040904.1, AC040914.1, AC044849.1, AC048341.2, AC051619.6, AC051619.8, AC053503.5, AC063962.1, AC064801.1, AC064807.3, AC064836.3, AC067750.1, AC067930.1, AC068025.1, AC068205.2, AC068234.3, AC068389.2, AC068418.1, AC068580.1, AC068675.1, AC068724.1, AC068790.6, AC068831.6, AC069148.1,
AC069185.1, AC069209.1, AC069213.1, AC073046.1, AC073050.1, AC073263.2, AC073283.2, AC073389.1, AC073508.3, AC073842.2, AC073957.1, AC074032.1, AC074044.1, AC074050.2, AC074212.1, AC074286.1, AC078802.1, AC078846.1, AC078850.2, AC079305.1, AC079305.3, AC079313.2, AC079447.1, AC079610.1, AC080013.5,
AC083843.2, AC083880.1, AC083900.1, AC084018.1, AC084018.2, AC084125.1, AC084809.1, AC084871.1, AC087239.1, AC087289.2, AC087289.5, AC087388.1, AC087392.5, AC087518.1, AC087521.3, AC087620.1, AC087749.2, AC087752.3, AC090360.1, AC090527.3, AC090607.5, AC090826.2, AC090844.2, AC090970.2, AC091045.1,
AC091062.1, AC091133.3, AC091212.1, AC091271.1, AC091588.2, AC091769.2, AC091979.2, AC092119.2, AC092119.3, AC092120.1, AC092143.2, AC092171.4, AC092265.1, AC092279.1, AC092431.1, AC092468.1, AC092675.2, AC092720.1, AC092800.1, AC092807.3, AC092848.1, AC092944.1, AC093152.1, AC093484.2, AC093503.1,
AC093512.1, AC093523.1, AC093620.1, AC093904.1, AC096536.2, AC096649.1, AC096920.1, AC097358.2, AC097372.1, AC097532.2, AC097639.1, AC097641.2, AC098850.2, AC098934.4, AC099343.2, AC099811.5, AC100778.2, AC100778.3, AC100791.1, AC100793.2, AC100835.1, AC100861.2, AC103564.1, AC103702.1, AC103724.3,
AC103952.1, AC104123.1, AC104187.1, AC104461.1, AC104506.1, AC104521.1, AC104532.2, AC104662.2, AC104695.4, AC105020.6, AC105137.2, AC105219.2, AC106028.2, AC106739.1, AC106874.1, AC107398.3, AC107884.2, AC108134.2, AC108488.1, AC108751.4, AC110285.5, AC110285.6, AC110769.1, AC110769.2, AC111149.2,
AC111182.1, AC112220.2, AC112907.1, AC114271.1, AC114401.1, AC114489.1, AC114781.2, AC114803.1, AC114956.1, AC114956.3, AC115618.1, AC116021.1, AC116036.2, AC117394.2, AC118553.1, AC118755.2, AC119427.1, AC120024.1, AC120114.2, AC120498.9, AC121757.1, AC121761.2, AC123595.1, AC123595.2, AC124067.4,
AC124276.1, AC124861.1, AC125494.1, AC126696.1, AC126755.3, AC126763.1, AC126773.6, AC127002.2, AC128687.2, AC128709.1, AC129492.2, AC130343.2, AC131009.2, AC131212.1, AC131235.3, AC132217.1, AC132872.1, AC132872.3, AC133106.1, AC133550.3, AC133552.5, AC133919.2, AC134043.2, AC134349.1, AC134682.1,
AC134772.1, AC135048.3, AC135050.5, AC137590.2, AC137630.3, AC137834.2, AC138207.4, AC138393.3, AC138466.1, AC138512.1, AC138932.2, AC139149.1, AC139530.1, AC142472.1, AC144836.1, AC145124.1, AC145285.3, AC145285.6, AC211476.2, AC231533.1, AC233280.1, AC233992.1, AC233992.3, AC239799.1, AC242426.2,
AC242426.3, AC243547.2, AC243571.2, AC243585.1, AC243585.2, AC244453.2, AC245014.1, AC245014.3, AC245041.2, AC245052.1, AC245140.2, AC246785.3, AC254629.1, AC254633.1, ACAA1, ACACA, ACACB, ACAD10, ACAD11, ACAD8, ACAD9, ACADM, ACADS, ACADSB, ACADVL,
ACAP1, ACAP2, ACAP3, ACAT1, ACAT2, ACBD3, ACBD4, ACBD5, ACBD7, ACCS, ACD, ACER2, ACER3, ACHE, ACIN1, ACKR2, ACLY, ACO1, ACO2, ACOT1, ACOT11, ACOT13, ACOT7, ACOT8, ACOT9,
ACOX1, ACOX2, ACOX3, ACOXL, ACP1, ACP2, ACP3, ACSF2, ACSF3, ACSL1, ACSL3, ACSL4, ACSL5, ACSL6, ACSM1, ACSM3, ACSS1, ACSS2, ACSS3, ACTA2, ACTB, ACTG1, ACTG1P25, ACTL6A, ACTL6B,
ACTL7B, ACTMAP, ACTN1, ACTN1-DT, ACTN3, ACTN4, ACTR10, ACTR1A, ACTR1B, ACTR2, ACTR3, ACTR3-AS1, ACTR3B, ACTR3C, ACTR5, ACTR6, ACTR8, ACVR1, ACVR1B, ACVR1C, ACVR2A, ACVR2B, ACVR2B-AS1, ACY1, ACY3,
ACYP1, ACYP2, AD000671.3, ADA, ADAM10, ADAM12, ADAM15, ADAM17, ADAM22, ADAM28, ADAM29, ADAM9, ADAMTS1, ADAMTS15, ADAMTS17, ADAMTS3, ADAMTS7P4, ADAMTSL2, ADAMTSL4, ADAMTSL5, ADAP1, ADAP2, ADAR, ADAT1, ADAT2,
ADAT3, ADCK1, ADCK2, ADCK5, ADCY4, ADCY6, ADCY7, ADCY9, ADD1, ADD3, ADD3-AS1, ADGRA3, ADGRA3P1, ADGRB3, ADGRF1, ADGRF3, ADGRG1, ADGRG3, ADGRG6, ADGRL1, ADGRL1-AS1, ADGRV1, ADH4, ADH5, ADH6,
ADHFE1, ADI1, ADIPOR1, ADIPOR2, ADISSP, ADK, ADM, ADNP, ADNP-AS1, ADNP2, ADO, ADORA1, ADPGK, ADPGK-AS1, ADPRH, ADPRHL1, ADPRM, ADPRS, ADRA1D, ADRA2C, ADRM1, ADSL, ADSS1, ADSS2, AEBP2,
AEN, AF111167.1, AF129075.2, AF129408.1, AF131216.4, AF181450.1, AF213884.3, AFAP1, AFDN, AFF1, AFF4, AFF4-DT, AFG1L, AFG2A, AFG3L1P, AFG3L2, AFMID, AFP, AFTPH, AGA, AGA-DT, AGAP1, AGAP2, AGAP2-AS1, AGAP3,
AGBL2, AGBL3, AGBL5, AGBL5-AS1, AGFG1, AGFG2, AGGF1, AGK, AGK-DT, AGL, AGMAT, AGO1, AGO2, AGO3, AGPAT1, AGPAT2, AGPAT3, AGPAT4, AGPAT5, AGPS, AGPS-DT, AGR2, AGRN, AGTPBP1, AGTRAP,
AGXT, AHCTF1, AHCY, AHCYL1, AHCYL2, AHDC1, AHI1, AHI1-DT, AHNAK, AHNAK2, AHR, AHRR, AHSA1, AHSA2P, AIDA, AIF1L, AIFM1, AIFM2, AIG1, AIMP1, AIMP2, AIP, AIRIM, AJ009632.2, AJAP1,
AJUBA, AK1, AK2, AK3, AK4, AK5, AK6, AK7, AK8, AK9, AKAIN1, AKAP1, AKAP1-DT, AKAP10, AKAP11, AKAP13, AKAP17A, AKAP19, AKAP2, AKAP3, AKAP8, AKAP8L, AKAP9, AKIRIN1, AKIRIN2,
AKNA, AKR1A1, AKR1B1, AKR1C1, AKR1C4, AKR1C6P, AKR1D1, AKR1E2, AKR7A2, AKT1S1, AKT2, AKT3, AKTIP, AL008635.1, AL008718.2, AL020996.1, AL020997.2, AL021878.2, AL022157.1, AL022313.2, AL023803.3, AL023806.1, AL023881.1, AL031432.3, AL031665.2,
AL031848.2, AL033528.2, AL034349.1, AL034374.1, AL034428.1, AL034548.1, AL035420.3, AL035427.1, AL035701.1, AL049612.1, AL049780.2, AL049796.1, AL049840.4, AL049874.3, AL050320.1, AL078587.1, AL080276.2, AL096828.3, AL109614.1, AL109811.4, AL109945.1, AL109976.1, AL117332.1, AL117335.1, AL118558.3,
AL121672.1, AL121761.1, AL121906.1, AL121992.2, AL132711.1, AL132712.1, AL132801.1, AL132857.1, AL133330.1, AL133346.1, AL133372.2, AL133396.2, AL133410.1, AL133551.1, AL135905.1, AL135999.3, AL136131.3, AL136141.1, AL136172.1, AL136301.1, AL136309.4, AL136982.7, AL137009.1, AL137060.3, AL137802.2,
AL137856.1, AL138760.1, AL138762.1, AL138767.1, AL138831.1, AL138831.2, AL138885.2, AL138966.2, AL138995.1, AL139035.1, AL139099.4, AL139120.1, AL139230.1, AL139246.5, AL139286.2, AL139288.1, AL139383.1, AL139384.2, AL139412.1, AL139420.2, AL139424.1, AL157400.3, AL157400.5, AL157786.1, AL157813.1,
AL157888.1, AL157904.1, AL158152.2, AL158211.3, AL158835.2, AL160291.1, AL160313.1, AL160408.2, AL161640.1, AL161669.3, AL161756.1, AL161772.1, AL161937.1, AL161938.1, AL162231.2, AL162274.1, AL162311.3, AL162386.2, AL162591.2, AL163953.1, AL352984.1, AL353622.2, AL353708.1, AL353708.3, AL353747.2,
AL353771.1, AL353801.3, AL354707.1, AL354861.3, AL354892.1, AL354892.2, AL354919.2, AL355075.3, AL355075.4, AL355076.2, AL355303.1, AL355472.2, AL355482.1, AL355490.2, AL355803.1, AL356310.1, AL356441.1, AL356488.2, AL356652.1, AL357033.1, AL357033.3, AL357140.2, AL357314.1, AL357833.1, AL358292.1,
AL358472.4, AL358933.1, AL359182.1, AL359258.2, AL359397.1, AL359710.1, AL359711.2, AL359764.1, AL359878.1, AL360012.1, AL360270.3, AL365356.4, AL365436.2, AL390061.1, AL390294.1, AL390719.2, AL391069.3, AL391262.1, AL391497.1, AL392046.1, AL392172.1, AL442128.2, AL445645.1, AL445685.1, AL449266.1,
AL450322.1, AL450468.2, AL450992.1, AL451042.1, AL451069.2, AL451085.1, AL451164.1, AL512288.1, AL512408.1, AL512604.3, AL513165.1, AL513185.1, AL513211.1, AL513304.1, AL513314.1, AL513320.1, AL583722.1, AL583722.2, AL589843.1, AL590644.1, AL590705.1, AL590714.1, AL590787.1, AL591167.1, AL591845.1,
AL592166.1, AL592295.4, AL592494.2, AL596094.1, AL627171.1, AL627230.4, AL645608.1, AL645608.7, AL645608.8, AL645924.1, AL645939.4, AL645941.1, AL645941.3, AL662844.4, AL691403.2, AL691482.3, AL713965.1, AL731577.2, AL731684.1, AL732314.6, AL807740.1, ALAD, ALAS1, ALB, ALCAM,
ALDH16A1, ALDH18A1, ALDH1A2, ALDH1B1, ALDH1L1, ALDH1L2, ALDH2, ALDH3A2, ALDH3B1, ALDH4A1, ALDH5A1, ALDH6A1, ALDH7A1, ALDH9A1, ALDOA, ALDOC, ALG1, ALG10B, ALG11, ALG13, ALG1L10P, ALG1L9P, ALG2, ALG3, ALG5,
ALG6, ALG8, ALG9, ALKBH1, ALKBH2, ALKBH3, ALKBH3-AS1, ALKBH4, ALKBH6, ALKBH7, ALMS1, ALOX12B, ALOX12P2, ALOX5AP, ALOXE3, ALPK1, ALS2, ALYREF, AMACR, AMBP, AMBRA1, AMD1, AMDHD1, AMDHD2, AMER3,
AMFR, AMIGO2, AMMECR1, AMMECR1L, AMN, AMN1, AMN1-AS1, AMOTL2, AMPD2, AMPD3, AMZ2, AMZ2P1, ANAPC1, ANAPC10, ANAPC11, ANAPC13, ANAPC15, ANAPC16, ANAPC2, ANAPC4, ANAPC5, ANAPC7, ANG, ANGEL1, ANGEL2,
ANGPTL2, ANGPTL4, ANGPTL6, ANGPTL8, ANKAR, ANKEF1, ANKFY1, ANKHD1, ANKHD1-DT, ANKHD1-EIF4EBP3, ANKIB1, ANKLE2, ANKMY1, ANKMY2, ANKRA2, ANKRD1, ANKRD10, ANKRD11, ANKRD12, ANKRD13A, ANKRD13B, ANKRD13C, ANKRD13C-DT, ANKRD13D, ANKRD16,
ANKRD17, ANKRD17-DT, ANKRD2, ANKRD20A5P, ANKRD23, ANKRD24, ANKRD26, ANKRD27, ANKRD28, ANKRD31, ANKRD33B, ANKRD34C-AS1, ANKRD36, ANKRD36B, ANKRD36C, ANKRD37, ANKRD39, ANKRD40, ANKRD42, ANKRD42-DT, ANKRD44, ANKRD46, ANKRD49, ANKRD50, ANKRD52,
ANKRD53, ANKRD54, ANKRD55-AS1, ANKRD65, ANKS1A, ANKS3, ANKS4B, ANKS6, ANKUB1, ANKZF1, ANLN, ANO1, ANO10, ANO3, ANO6, ANO7, ANO8, ANP32A, ANP32B, ANP32E, ANPEP, ANTKMT, ANTXR2, ANXA11, ANXA2,
ANXA2R, ANXA2R-AS1, ANXA3, ANXA4, ANXA5, ANXA6, ANXA9, AOC2, AOPEP, AOX1, AP000347.2, AP000350.5, AP000474.1, AP000640.1, AP000692.2, AP000757.2, AP000769.2, AP000781.1, AP000892.1, AP000894.4, AP000911.1, AP000936.1, AP000944.1, AP001062.2, AP001107.3,
AP001107.5, AP001160.3, AP001178.1, AP001267.2, AP001269.4, AP001363.2, AP001412.1, AP001432.1, AP001437.1, AP001442.1, AP001453.1, AP001496.2, AP001596.1, AP001880.2, AP002358.1, AP002433.1, AP002761.4, AP003031.1, AP003064.2, AP003068.1, AP003119.1, AP003119.3, AP003174.1, AP003306.1, AP003419.2,
AP003419.3, AP004609.1, AP004609.3, AP005432.2, AP006621.1, AP006621.4, AP1AR, AP1B1, AP1G1, AP1G2, AP1M1, AP1M2, AP1S1, AP1S3, AP2A1, AP2A2, AP2B1, AP2M1, AP2S1, AP3B1, AP3B2, AP3D1, AP3M1, AP3M2, AP3S1,
AP3S2, AP4B1, AP4E1, AP4M1, AP4S1, AP5M1, AP5S1, AP5Z1, APAF1, APBA1, APBA3, APBB1IP, APBB2, APBB3, APC, APC2, APCDD1L, APCDD1L-DT, APEH, APEX1, APEX2, APH1A, APH1B, API5, APIP,
APLF, APLP2, APMAP, APOA1, APOA2, APOA5, APOB, APOBEC3C, APOBEC3D, APOC2, APOH, APOL1, APOL2, APOL6, APOLD1, APOM, APOO, APP, APP-DT, APPBP2, APPL1, APRT, APTR, APTX, AQP11,
AQP3, AQR, ARAF, ARAP1, ARAP2, ARAP2-AS1, ARAP3, ARB2A, ARCN1, AREG, AREL1, ARF1, ARF3, ARF4, ARF5, ARF6, ARFGAP1, ARFGAP2, ARFGAP3, ARFGEF1, ARFGEF1-DT, ARFGEF2, ARFGEF3, ARFIP1, ARFIP2,
ARG2, ARGLU1, ARHGAP1, ARHGAP11A, ARHGAP11B-DT, ARHGAP12, ARHGAP17, ARHGAP18, ARHGAP21, ARHGAP22, ARHGAP23, ARHGAP24, ARHGAP26, ARHGAP27, ARHGAP29, ARHGAP29-AS1, ARHGAP31, ARHGAP31-AS1, ARHGAP32, ARHGAP33, ARHGAP4, ARHGAP40, ARHGAP42, ARHGAP45, ARHGAP5,
ARHGAP8, ARHGDIA, ARHGEF1, ARHGEF10, ARHGEF10L, ARHGEF11, ARHGEF12, ARHGEF16, ARHGEF17, ARHGEF17-AS1, ARHGEF18, ARHGEF19, ARHGEF2, ARHGEF2-AS2, ARHGEF25, ARHGEF26, ARHGEF26-AS1, ARHGEF28, ARHGEF3, ARHGEF37, ARHGEF39, ARHGEF4, ARHGEF40, ARHGEF6, ARHGEF7,
ARID1A, ARID1B, ARID2, ARID3A, ARID3B, ARID4A, ARID4B, ARID5A, ARID5B, ARIH1, ARIH2, ARIH2OS, ARK2N, ARL1, ARL13B, ARL15, ARL16, ARL17A, ARL2, ARL2-SNX15, ARL2BP, ARL3, ARL4A, ARL4C, ARL4D,
ARL5A, ARL5B, ARL6, ARL6IP1, ARL6IP4, ARL6IP6, ARL8A, ARL8B, ARLN, ARMC1, ARMC10, ARMC2, ARMC3, ARMC5, ARMC6, ARMC7, ARMC8, ARMC9, ARMCX3, ARMCX5, ARMCX5-GPRASP2, ARMCX6, ARMH1, ARMH3, ARMH4,
ARNT, ARPC1A, ARPC2, ARPC3, ARPC4, ARPC4-TTLL3, ARPC5, ARPC5L, ARPIN, ARPIN-AP3S2, ARPP19, ARPP21, ARRB2, ARRDC1, ARRDC1-AS1, ARRDC2, ARRDC3, ARRDC3-AS1, ARRDC4, ARSA, ARSB, ARSF, ARSG, ARSI, ARSJ,
ARSK, ARSL, ART5, ARV1, ARVCF, ASAH1, ASAH2B, ASAP1, ASAP2, ASAP3, ASB1, ASB13, ASB16-AS1, ASB5, ASB6, ASB7, ASB8, ASB9, ASCC1, ASCC2, ASCC3, ASF1A, ASF1B, ASGR1, ASH1L,
ASH2L, ASL, ASNS, ASNSD1, ASPH, ASPHD1, ASPHD2, ASPM, ASPSCR1, ASS1, ASTE1, ASTILCS, ASTN2, ASXL1, ASXL2, ATAD1, ATAD2, ATAD2B, ATAD3A, ATAD3B, ATAD3C, ATAD5, ATAT1, ATCAY, ATF1,
ATF2, ATF3, ATF4, ATF5, ATF6, ATF6-DT, ATF7, ATF7-NPFF, ATF7IP, ATF7IP2, ATG10, ATG101, ATG12, ATG13, ATG16L1, ATG16L2, ATG2A, ATG2B, ATG3, ATG4A, ATG4B, ATG4D, ATG5, ATG7, ATG9A,
ATIC, ATL1, ATL2, ATM, ATMIN, ATN1, ATOH8, ATOSA, ATOSB, ATOX1, ATP10A, ATP10D, ATP11A, ATP11B, ATP11C, ATP13A1, ATP13A2, ATP13A3, ATP13A4, ATP1A1, ATP1A1-AS1, ATP1B1, ATP1B3, ATP23, ATP2A1-AS1,
ATP2A2, ATP2B1, ATP2C1, ATP2C2, ATP5F1A, ATP5F1B, ATP5F1C, ATP5F1D, ATP5F1E, ATP5IF1, ATP5MC1, ATP5MC2, ATP5ME, ATP5MF, ATP5MF-PTCD1, ATP5MJ, ATP5MK, ATP5PB, ATP5PD, ATP5PF, ATP6AP1, ATP6AP1-DT, ATP6AP2, ATP6V0A1, ATP6V0A2,
ATP6V0B, ATP6V0C, ATP6V0CP3, ATP6V0D1, ATP6V0D1-DT, ATP6V0E1, ATP6V0E2, ATP6V0E2-AS1, ATP6V1A, ATP6V1B2, ATP6V1C1, ATP6V1D, ATP6V1E1, ATP6V1E2, ATP6V1F, ATP6V1G2, ATP6V1G2-DDX39B, ATP6V1H, ATP7B, ATP8A1, ATP8B1, ATP8B1-AS1, ATP8B2, ATP9A, ATP9B,
ATPAF1, ATPSCKMT, ATR, ATRAID, ATRN, ATRNL1, ATXN1, ATXN10, ATXN1L, ATXN2, ATXN2-AS, ATXN2L, ATXN3, ATXN7, ATXN7L1, ATXN7L2, ATXN7L3, ATXN7L3B, AUH, AUNIP, AUP1, AURKA, AURKAIP1, AURKB, AVEN,
AVL9, AVPI1, AVPR1B, AVPR1B-DT, AXIN1, AXIN2, AXL, AZGP1, AZI2, AZIN1, AZIN2, B2M, B3GALNT1, B3GALNT2, B3GALT4, B3GALT6, B3GALT9, B3GAT3, B3GLCT, B3GNT2, B3GNT3, B3GNT4, B3GNT5, B3GNT7, B3GNT8,
B4GALNT1, B4GALT1, B4GALT1-AS1, B4GALT2, B4GALT3, B4GALT4, B4GALT5, B4GALT7, B4GAT1, B4GAT1-DT, B9D1, B9D2, BABAM1, BABAM2, BACC1, BACE1, BACE2, BAD, BAG1, BAG3, BAG4, BAG5, BAG6, BAHCC1, BAHD1,
BAIAP2, BAIAP2-DT, BAIAP2L1, BAIAP2L2, BAIAP3, BAK1, BAMBI, BANF1, BANP, BAP1, BARD1, BARHL1, BARX2, BASP1, BASP1-AS1, BATF2, BATF3, BAX, BAZ1A, BAZ1A-AS1, BAZ1B, BAZ2A, BAZ2B, BBC3, BBIP1,
BBLN, BBOF1, BBOX1, BBS1, BBS10, BBS12, BBS4, BBS5, BBS7, BBS7-DT, BBX, BCAM, BCAN-AS2, BCAP29, BCAP31, BCAR1, BCAR3, BCAS2, BCAS4, BCAT1, BCAT2, BCCIP, BCDIN3D, BCKDHA, BCKDHB,
BCKDK, BCL2L1-AS1, BCL2L11, BCL2L12, BCL2L13, BCL2L2, BCL2L2-PABPN1, BCL3, BCL6, BCL6B, BCL7A, BCL7B, BCL7C, BCL9, BCL9L, BCLAF1, BCOR, BCORL1, BCR, BCRP8, BCS1L, BCYRN1, BDH1, BDNF, BDNF-AS,
BDP1, BEAN1, BECN1, BEND3, BEND6, BEND7, BEST1, BET1, BET1L, BFAR, BFSP1, BHLHE40, BHLHE41, BHMT2, BICD1, BICD2, BICDL1, BICDL2, BICRA, BICRA-AS2, BICRAL, BIN1, BIN3, BIRC2, BIRC3,
BIRC5, BIRC6, BIRC7, BISPR, BIVM, BKGD, BLCAP, BLM, BLMH, BLNK, BLOC1S1, BLOC1S2, BLOC1S3, BLOC1S4, BLOC1S5, BLOC1S5-TXNDC5, BLOC1S6, BLTP1, BLTP2, BLTP3A, BLTP3B, BLTP3B-DT, BLVRB, BLZF1, BMAL1,
BMAL2, BMERB1, BMF, BMI1, BMP1, BMP2K, BMP4, BMPER, BMPR1A, BMPR2, BMS1, BMS1P4, BMS1P4-AGAP5, BNIP1, BNIP2, BNIP3, BNIP3L, BOD1, BOD1L1, BOK, BOLA1, BOLA3, BOLA3-DT, BOP1, BORA,
BORCS5, BORCS7, BORCS8, BPGM, BPHL, BPIFB2, BPNT1, BPNT2, BPTF, BRAF, BRAP, BRAT1, BRCA1, BRCA2, BRD1, BRD10, BRD2, BRD3, BRD3OS, BRD4, BRD7, BRD8, BRD9, BRF1, BRF2,
BRI3, BRI3BP, BRIP1, BRIX1, BRK1, BRME1, BRMS1L, BROX, BRPF1, BRPF3, BRSK1, BRSK2, BRWD1, BSCL2, BSDC1, BSG, BSN, BSN-DT, BST1, BST2, BSX, BTAF1, BTBD1, BTBD10, BTBD16,
BTBD19, BTBD2, BTBD3, BTBD6, BTBD7, BTBD9, BTC, BTD, BTF3, BTF3L4, BTG1, BTG2, BTG2-DT, BTG3, BTG3-AS1, BTK, BTN2A3P, BTN3A1, BTN3A2, BTN3A3, BTNL12P, BTRC, BUB1, BUB1B, BUB3,
BUD13, BUD13-DT, BUD23, BUD31, BX284668.6, BX323046.1, BYSL, BZW1, BZW2, C10orf143, C10orf88, C10orf88B, C10orf95-AS1, C11orf24, C11orf52, C11orf58, C11orf65, C11orf68, C11orf71, C11orf91, C11orf97, C11orf98, C11orf98P1, C12orf43, C12orf57,
C12orf60, C12orf75, C12orf76, C14orf119, C14orf93, C15orf40, C15orf61, C15orf62, C16orf46, C16orf46-AS1, C16orf86, C16orf95, C16orf95-DT, C17orf100, C17orf113, C17orf114, C17orf58, C17orf67, C17orf75, C18orf32, C18orf54, C19orf12, C19orf25, C19orf38, C19orf44,
C19orf47, C19orf48P, C19orf53, C19orf73, C1D, C1GALT1, C1GALT1C1, C1orf105, C1orf116, C1orf122, C1orf159, C1orf174, C1orf198, C1orf21, C1orf210, C1orf216, C1orf220, C1orf35, C1orf50, C1orf52, C1orf53, C1orf56, C1orf74, C1QBP, C1QL1,
C1QTNF1, C1QTNF1-AS1, C1QTNF6, C1RL, C1RL-AS1, C1S, C2, C20orf204, C20orf96, C21orf58, C21orf91, C22orf23, C22orf46P, C2CD2, C2CD2L, C2CD3, C2CD4A, C2CD5, C2orf15, C2orf42, C2orf68, C2orf69, C2orf72, C2orf76, C2orf92,
C3orf18, C3orf38, C3orf52, C4orf33, C4orf36, C4orf46, C5, C5orf15, C5orf22, C5orf24, C5orf34, C5orf52, C5orf63, C6orf120, C6orf132, C6orf136, C6orf141, C6orf47, C6orf52, C6orf62, C6orf89, C7orf25, C8A, C8orf33, C8orf44,
C8orf58, C8orf76, C8orf82, C9, C9orf163, C9orf40, C9orf43, C9orf72, C9orf78, C9orf85, CA10, CA11, CA12, CA13, CA2, CA5B, CA5BP1, CA8, CAAP1, CAB39, CAB39L, CABIN1, CABLES1, CABLES2, CABP1-DT,
CACFD1, CACNA1D, CACNA2D1, CACNA2D4, CACNB1, CACNB3, CACNG2, CACTIN, CACTIN-AS1, CACUL1, CACYBP, CAD, CADM1, CADM2, CADPS, CAGE1, CALB1, CALB2, CALCOCO1, CALCOCO2, CALD1, CALM1, CALM2, CALM3, CALML4,
CALML5, CALR, CALR3, CALU, CAMK2B, CAMK2D, CAMK2G, CAMK2N1, CAMKK1, CAMKK2, CAMKMT, CAMLG, CAMSAP1, CAMSAP2, CAMTA1, CAMTA2, CAND1, CANT1, CANX, CAP1, CAP1P2, CAP2, CAPG, CAPN1, CAPN1-AS1,
CAPN10, CAPN10-DT, CAPN15, CAPN2, CAPN7, CAPN9, CAPNS1, CAPRIN1, CAPRIN2, CAPS, CAPS2, CAPZA1, CAPZA2, CAPZB, CARD10, CARD14, CARD19, CARD6, CARD8, CARD8-AS1, CARD9, CARF, CARHSP1, CARHSP1-DT, CARM1,
CARMIL2, CARNMT1, CARS1, CARS2, CARTPT, CASC11, CASC17, CASC2, CASC3, CASD1, CASK, CASKIN1, CASKIN2, CASP2, CASP3, CASP4, CASP6, CASP7, CASP8, CASP8AP2, CASP9, CASR, CAST, CASTOR1, CASTOR3P,
CASZ1, CAT, CATIP, CATIP-AS1, CATSPER1, CATSPER2P1, CATSPERD, CATSPERG, CAV1, CAV2, CAV2-DT, CAVIN2, CAVIN3, CBFA2T2, CBFB, CBL, CBLB, CBLL1, CBLL1-AS1, CBLN3, CBR1, CBR3-AS1, CBR4, CBX1, CBX2,
CBX3, CBX3P2, CBX4, CBX5, CBX8, CBY1, CC2D1A, CC2D2B, CCAR1, CCAR2, CCBE1, CCDC102A, CCDC102B, CCDC106, CCDC107, CCDC110, CCDC117, CCDC12, CCDC120, CCDC121, CCDC122, CCDC124, CCDC125, CCDC126, CCDC127,
CCDC13, CCDC134, CCDC136, CCDC137, CCDC138, CCDC142, CCDC144CP, CCDC144NL, CCDC146, CCDC148, CCDC149, CCDC150, CCDC152, CCDC157, CCDC159, CCDC163, CCDC18, CCDC181, CCDC183, CCDC186, CCDC24, CCDC25, CCDC28A, CCDC28A-AS1, CCDC28B,
CCDC3, CCDC32, CCDC34, CCDC38, CCDC40, CCDC42, CCDC43, CCDC47, CCDC51, CCDC57, CCDC59, CCDC6, CCDC63, CCDC66, CCDC68, CCDC69, CCDC7, CCDC71, CCDC71L, CCDC77, CCDC78, CCDC82, CCDC83, CCDC85A, CCDC85C,
CCDC86, CCDC88A, CCDC88C, CCDC88C-DT, CCDC9, CCDC90B, CCDC91, CCDC92, CCDC92B, CCDC97, CCDC9B, CCHCR1, CCL20, CCL26, CCL27, CCM2, CCN1, CCN2, CCNA2, CCNB1, CCNB2, CCNB2P1, CCNC, CCND1, CCND3,
CCNDBP1, CCNE2, CCNF, CCNG1, CCNG2, CCNH, CCNI, CCNI2, CCNJL, CCNK, CCNL1, CCNL2, CCNO, CCNQ, CCNT1, CCNT2, CCNY, CCNYL1, CCPG1, CCR10, CCS, CCSAP, CCSER2, CCT2, CCT3,
CCT4, CCT5, CCT6A, CCT6B, CCT6P1, CCT6P3, CCT7, CCT8, CCZ1, CCZ1B, CCZ1P1, CD101-AS1, CD109, CD109-AS1, CD151, CD163L1, CD164, CD22, CD24, CD247, CD27-AS1, CD276, CD2AP, CD2BP2, CD320,
CD37, CD40, CD44, CD46, CD47, CD55, CD59, CD63, CD63-AS1, CD68, CD72, CD74, CD79B, CD82, CD8A, CD99, CD99L2, CD99P1, CDAN1, CDC123, CDC14B, CDC16, CDC20, CDC20-DT, CDC23,
CDC25A, CDC25B, CDC25C, CDC26, CDC27, CDC34, CDC37, CDC37L1, CDC37L1-DT, CDC40, CDC42, CDC42BPA, CDC42BPB, CDC42BPG, CDC42EP1, CDC42EP2, CDC42EP3, CDC42EP4, CDC42SE1, CDC42SE2, CDC45, CDC50A, CDC5L, CDC6, CDC7,
CDC73, CDCA2, CDCA3, CDCA4, CDCA5, CDCA7L, CDCA8, CDH13-AS2, CDH2, CDH22, CDH23, CDH24, CDH26, CDHR2, CDHR3, CDIN1, CDIP1, CDIPT, CDIPTOSP, CDK1, CDK11A, CDK11B, CDK12, CDK13, CDK14,
CDK16, CDK17, CDK18, CDK19, CDK2, CDK20, CDK2AP1, CDK2AP2, CDK4, CDK5, CDK5R1, CDK5RAP1, CDK5RAP2, CDK5RAP3, CDK6, CDK6-AS1, CDK7, CDK8, CDK9, CDKAL1, CDKL1, CDKL2, CDKL3, CDKL4, CDKL5,
CDKN1A, CDKN1B, CDKN1C, CDKN2AIP, CDKN2B, CDKN2C, CDKN3, CDNF, CDON, CDPF1, CDR2, CDR2-DT, CDR2L, CDRT15P3, CDS1, CDS2, CDT1, CDV3, CDYL, CDYL-AS1, CEACAM1, CEACAM16-AS1, CEBPB-AS1, CEBPG, CEBPZ,
CEBPZOS, CELF1, CELF3, CELF5, CELF6, CELSR1, CELSR3, CEMIP2, CEMP1, CENATAC, CENPA, CENPB, CENPBD1P, CENPC, CENPE, CENPF, CENPH, CENPI, CENPK, CENPL, CENPM, CENPN, CENPO, CENPP, CENPQ,
CENPS, CENPS-CORT, CENPT, CENPU, CENPW, CENPX, CEP104, CEP112, CEP120, CEP126, CEP128, CEP131, CEP135, CEP15, CEP152, CEP162, CEP164, CEP170, CEP170B, CEP19, CEP192, CEP20, CEP250, CEP350, CEP41,
CEP44, CEP55, CEP57, CEP57L1, CEP63, CEP68, CEP70, CEP72, CEP76, CEP78, CEP83, CEP83-DT, CEP85, CEP89, CEP95, CEPT1, CERCAM, CERK, CERS2, CERS4, CERS5, CERS6, CERT1, CES1, CES2,
CES3, CES5A, CETN2, CETN3, CETN3-AS1, CFAP119, CFAP184, CFAP184-OT1, CFAP20, CFAP20DC, CFAP210, CFAP221, CFAP251, CFAP263, CFAP276, CFAP298, CFAP298-TCP10L, CFAP36, CFAP410, CFAP418, CFAP418-AS1, CFAP43, CFAP44, CFAP52, CFAP54,
CFAP57, CFAP58, CFAP58-DT, CFAP61, CFAP65-AS1, CFAP68, CFAP69, CFAP74, CFAP91, CFAP96, CFAP97, CFAP99, CFB, CFDP1, CFI, CFL1, CFL1P1, CFL2, CFLAR, CFLAR-AS1, CGAS, CGGBP1, CGN, CGRRF1, CHAC1,
CHAC2, CHAF1A, CHAMP1, CHCHD1, CHCHD10, CHCHD2, CHCHD3, CHCHD4, CHCHD5, CHCHD7, CHCT1, CHD1, CHD1L, CHD2, CHD3, CHD4, CHD6, CHD7, CHD8, CHD9, CHDH, CHEK1, CHEK2, CHERP, CHFR,
CHIC2, CHID1, CHILL1, CHIT1, CHKA, CHKB, CHKB-DT, CHLSN, CHM, CHML, CHMP1A, CHMP1B, CHMP2A, CHMP2B, CHMP3, CHMP4A, CHMP4B, CHMP4C, CHMP5, CHMP6, CHMP7, CHN2, CHORDC1, CHP1, CHP2,
CHPF, CHPF2, CHPT1, CHRAC1, CHRNA4, CHRNA5, CHRNB2, CHRNB4, CHROMR, CHST12, CHST15, CHST3, CHST7, CHST8, CHSY1, CHTF18, CHTF8, CHTOP, CHUK, CHURC1, CHURC1-FNTB, CIAO1, CIAO2A, CIAO2B, CIAO3,
CIAPIN1, CIART, CIB1, CIB2, CIBAR1, CIBAR1-DT, CIC, CIDEC, CIDECP1, CILK1, CIMAP1B, CIMAP3, CIMIP2B, CIMIP2C, CIMIP5, CIMIP6, CINP, CIP2A, CIRBP, CIRBP-AS1, CIRSR, CISD1, CISD2, CISD3, CISH,
CISTR, CIT, CITED1, CITED2, CITED4, CIZ1, CKAP2, CKAP2-DT, CKAP2L, CKAP5, CKB, CKLF, CKLF-CMTM1, CKMT2-AS1, CKS1B, CKS2, CLASP1, CLASP2, CLASRP, CLBA1, CLCC1, CLCF1, CLCN2, CLCN3, CLCN6,
CLCN7, CLCNKB, CLDN1, CLDN12, CLDN14, CLDN14-AS1, CLDN16, CLDN23, CLDN3, CLDN4, CLDN6, CLDND1, CLDND1-AS1, CLDND2, CLEC16A, CLEC4A, CLEC4E, CLEC4OP, CLGN, CLHC1, CLIC1, CLIC3, CLIC4, CLINT1, CLIP1,
CLIP2, CLIP4, CLK1, CLK2, CLK3, CLK4, CLMN, CLN5, CLN6, CLN8, CLN8-AS1, CLNK, CLNS1A, CLOCK, CLP1, CLPB, CLPP, CLPTM1, CLPTM1L, CLPX, CLSPN, CLSTN1, CLSTN3, CLTA, CLTB,
CLTC, CLTCL1, CLU, CLUH, CLUL1, CLYBL, CMBL, CMC1, CMC2, CMC4, CMIP, CMPK1, CMTM3, CMTM4, CMTM8, CMTR1, CMTR2, CNBD2, CNBP, CNDP2, CNEP1R1, CNGA1, CNGA4, CNGB3, CNIH1,
CNIH2, CNIH3, CNIH4, CNKSR1, CNKSR3, CNN2, CNN3, CNNM2, CNNM4, CNOT1, CNOT10, CNOT11, CNOT12, CNOT2, CNOT4, CNOT6L, CNOT7, CNOT8, CNP, CNPPD1, CNPY4, CNR1, CNST, CNTD1, CNTNAP1,
CNTNAP5, CNTNAP5-DT, CNTRL, CNTROB, COA1, COA3, COA4, COA5, COA6, COA6-AS1, COA7, COA8, COASY, COBL, COBLL1, COCH, COG1, COG2, COG3, COG4, COG5, COG6, COG7, COG8, COIL,
COL16A1, COL19A1, COL1A1, COL1A2, COL27A1, COL6A2, COL6A4P1, COL8A2, COL9A2, COL9A3, COLEC11, COLGALT1, COMMD1, COMMD10, COMMD2, COMMD3, COMMD3-BMI1, COMMD4, COMMD5, COMMD6, COMMD6P1, COMMD7, COMMD9, COMT, COMTD1,
COP1, COPA, COPB1, COPB2, COPB2-DT, COPG1, COPG2, COPRS, COPS2, COPS3, COPS4, COPS5, COPS6, COPS7A, COPS7B, COPS8, COPS8-DT, COPS9, COPZ1, COPZ2, COQ10A, COQ10B, COQ2, COQ3, COQ4,
COQ5, COQ6, COQ7, COQ7-DT, COQ8A, COQ8B, COQ9, CORO1A, CORO1B, CORO1C, CORO2A, CORO6, CORO7, CORO7-PAM16, COSMOC, COTL1, COX10, COX10-DT, COX11, COX14, COX15, COX16, COX17, COX18, COX19,
COX20, COX4I1, COX5A, COX5B, COX6A1, COX6B1, COX6C, COX7A2, COX7A2L, COX7B, COX7C, COX8A, COXFA4, COXFA4L3, CP, CPA6, CPAMD8, CPAP, CPD, CPE, CPEB1, CPEB1-AS1, CPEB2, CPEB2-DT, CPEB3,
CPEB4, CPED1, CPLANE1, CPLANE2, CPLX2, CPLX3, CPNE1, CPNE2, CPNE7, CPNE8, CPOX, CPPED1, CPQ, CPS1, CPS1-IT1, CPSF1, CPSF3, CPSF4, CPSF4L, CPSF6, CPSF7, CPTP, CR2, CRACR2A, CRACR2B
